ZNF92 (zinc finger protein 92)
Homo sapiens, ChEA3 tissue library, liver

Content: genes co-expressed with the factor in samples of this tissue

Co-expressed genes (300):
ZNF107, ZNF138, HCAR1, TESMIN, RP11-88E18.1, RP11-557C9.1, PRKACB, NKAIN1, SDK2, CST9, GPR139, CTD-2008P7.6, PXDNL, RP11-575N15.1, DACH1, PGR, BRIX1P1, RP11-16O13.1, PRLR, ZNF701, TNRC18P1, ALMS1, INPP4B, TRPS1, ARSG,
TET2, ZNF808, ZNF43, HNRNPA1P14, ITIH6, ZNF610, GATA3, WASF5P, ERBB4, ESR1, RIMS1, RGS22, CTD-2046J7.1, HIVEP3, ARID2, ZNF415P1, ZNF430, TBC1D9, ZNF681, BPTF, MOSPD2, ZNF184, ELAPOR1, ZNF480, PPP1R12A,
NHLH2, CRLF3, CHCHD3P1, MYB, ZNF85, MED13L, PPM1D, ABO, RP11-124L9.2, ZMYND8, PHF21B, ZNF83, ZNF611, ZNF81, ZNF737, PREX1, ZNF473, ZNF708, TTC39A, SLC25A39P1, NUFIP2, FRYL, PHIP, TPSG1, HOXB13,
ZNF766, GRAMD4P8, ZNF136, MCPH1, ANKRD36C, ZNF724, ZNF525, REST, SLC39A6, GSTCD, FTH1P2, RAD17P1, ZNF836, ZNF431, VAV3, PRR36, DBF4, IRX5, RBM12, THSD4, ATAD5, GUSBP3, AC004813.1, ZNF280C, FAM222B,
CEP135, ZNF626, MATR3, SYCP2, CRACR2A, RFX3, VTI1A, RP11-269G24.8, RP11-486B10.4, CENPL, REPS2, RHOH, ZNF551, RAB38, ICE2, ARHGEF38, SP4, ZNF544, SMAD2, SYAP1, ZNF549, MED13, AQR, NDUFAF4P1, USP1,
SLC4A7, EFCAB6, RP11-115D7.3, PIK3CA, ESCO1, ZNF273, BCAS3, VWA2, HAUS3, INIP, ZZZ3, PTGER3, SRPK2, RPS6KB1, PRR12, SRGAP1, GAB1, SYTL2, FHL3, PNRC2, SPATA32, ZNF100, CIPC, PROB1, LRBA,
RPL35AP31, ANKRD50, NSD3, APPBP2, ZNF680P1, PIK3R3, TMED8, PCLO, BLOC1S5, DCAF16, RP11-38C17.1, RP13-93L13.2, PTBP3, MRTFB, AGGF1P1, IGHEP2, MBD5, ZNF91, RNF6, ST8SIA6, ARHGAP35, STRBP, RP11-1264N5.1, ZNF644, AC006042.8,
RP11-382D8.5, ERV3-1, SPICE1, ATF7IP, WDR17, SMNDC1, WDR75, ANKRD36, CENPCP1, RP11-345J4.1, SRSF10, VRK1, ZNF117, NXT2, CDC73, CCNL2P1, ZNF253, CTPS2, ZNF714, LSM8, PRPF38A, STK17B, ZNF845, KMT2C, TBL1XR1,
RAPGEF6, PCDHA9, WDSUB1, RBBP4, ZNF347, USP45, SPAST, ARFGEF1, MTF2, CPAP, HMGB1P8, LA16C-431H6.6, EIF4E, ZNF570, PPIP5K2, AC007325.1, ARHGAP8, AGGF1P2, BICRAL, NUTM2B, RPE, CENPP, NEDD1, VANGL1, SLF2,
UBE2D1, KB-1562D12.2, AC012513.4, RP11-318A15.7, GPM6A, HEATR6, LDAH, CIB3, CCNH, LATS1, MIS18BP1, MYLIP, FSIP1, BRI3BPP1, IMPG2, GTF2IRD1P1, EVL, FZD3, CENPC, CASZ1, TSEN15P2, NAA25, SERTAD4, SENP7, ZNF678,
TRAV29DV5, BCL2, LIN52, FAR1, MYO6, SENP6, B3GNT2, PRKAR1A, LRRCC1, FAM106DP, ZNF106, RP11-1134I14.6, BNIP3P37, IQCF1, ZNF146, MOB1A, TAF1L, DDX52, MTND2P6, USP17L19, CNOT7, ARHGEF6, ZNF302, RB1, PURG,
TAS2R40, ANKRD27, XXBAC-BPG541D20.6, CELSR2, ZNF137P, RNF138, LCOR, MAP3K1, RP11-376N17.4, RP11-278C7.1, APOOL, B3GLCT, SHLD1, HNRNPCP6, UBA3, RPS6KA5, ZNF440, AC017081.1, AC017081.3, MTND1P9, ANKRD36B, ZNF528, RNF2, ADCY1, TLK2
